otic vesicle development
Danio rerio, FishEnrichr library Phenotype GeneRIF

Set type: genes linked to the term through PubMed papers that mention both

Genes (11):
nherf1a sox9b gsc ahr2 sox3 hdac1 mustn1b osbpl2b sox2 osbpl2a mustn1a
